Manchette
Homo sapiens, Enrichr library Jensen COMPARTMENTS

Set type: proteins located in a subcellular compartment
Resource: http://compartments.jensenlab.org/

Genes (111):
- SPAG16 (sperm associated antigen 16)
- CIMAP1A (ciliary microtubule associated protein 1A)
- NDEL1 (nudE neurodevelopment protein 1 like 1)
- DCTN1 (dynactin subunit 1)
- GBA2 (glucosylceramidase beta 2)
- PPP3R2 (protein phosphatase 3 regulatory subunit B, beta)
- SACM1L (SAC1 like phosphatidylinositide phosphatase)
- EBP (EBP cholestenol delta-isomerase)
- MEIG1 (meiosis/spermiogenesis associated 1)
- GATD3 (glutamine amidotransferase class 1 domain containing 3)
- TUBD1 (tubulin delta 1)
- TRIP11 (thyroid hormone receptor interactor 11)
- SUN3 (Sad1 and UNC84 domain containing 3)
- KIFC1 (kinesin family member C1)
- NME5 (NME/NM23 family member 5)
- UBA52 (ubiquitin A-52 residue ribosomal protein fusion product 1)
- KIF3A (kinesin family member 3A)
- PACRG (parkin coregulated)
- PFN2 (profilin 2)
- PALLD (palladin, cytoskeletal associated protein)
- SEPTIN12 (septin 12)
- KRT5 (keratin 5)
- PPP3CC (protein phosphatase 3 catalytic subunit gamma)
- MAP4 (microtubule associated protein 4)
- PDE4D (phosphodiesterase 4D)
- BASP1 (brain abundant membrane attached signal protein 1)
- WBP2NL (WBP2 N-terminal like)
- SPATA16 (spermatogenesis associated 16)
- SHKBP1 (SH3KBP1 binding protein 1)
- STRBP (spermatid perinuclear RNA binding protein)
- PFN3 (profilin 3)
- GUK1 (guanylate kinase 1)
- NRDC (nardilysin convertase)
- PSMC3 (proteasome 26S subunit, ATPase 3)
- PARP2 (poly(ADP-ribose) polymerase 2)
- PFN1 (profilin 1)
- GOPC (golgi associated PDZ and coiled-coil motif containing)
- RAN (RAN, member RAS oncogene family)
- RAB27A (RAB27A, member RAS oncogene family)
- CALM2 (calmodulin 2)
- MAP7 (microtubule associated protein 7)
- UBQLN1 (ubiquilin 1)
- PEPD (peptidase D)
- AFDN (afadin, adherens junction formation factor)
- ODF2 (outer dense fiber of sperm tails 2)
- RAB2A (RAB2A, member RAS oncogene family)
- CNTLN (centlein)
- GLRX3 (glutaredoxin 3)
- SPMIP6 (sperm microtubule inner protein 6)
- KIF27 (kinesin family member 27)
- DRC9 (dynein regulatory complex subunit 9)
- NME9 (NME/NM23 family member 9)
- CAMKMT (calmodulin-lysine N-methyltransferase)
- PPP1R42 (protein phosphatase 1 regulatory subunit 42)
- LAP3 (leucine aminopeptidase 3)
- PFN4 (profilin family member 4)
- MYRIP (myosin VIIA and Rab interacting protein)
- FER (FER tyrosine kinase)
- CLIP1 (CAP-Gly domain containing linker protein 1)
- DPY19L2 (dpy-19 like 2)
- RIMS1 (regulating synaptic membrane exocytosis 1)
- PPP1CA (protein phosphatase 1 catalytic subunit alpha)
- NME2 (NME/NM23 nucleoside diphosphate kinase 2)
- SYNJ2 (synaptojanin 2)
- ODF1 (outer dense fiber of sperm tails 1)
- KLC3 (kinesin light chain 3)
- HOOK1 (hook microtubule tethering protein 1)
- MAST2 (microtubule associated serine/threonine kinase 2)
- SYNE1 (spectrin repeat containing nuclear envelope protein 1)
- CALM3 (calmodulin 3)
- ARL3 (ARF like GTPase 3)
- KRT9 (keratin 9)
- PDE4A (phosphodiesterase 4A)
- SPEM1 (spermatid maturation 1)
- RANBP17 (RAN binding protein 17)
- NECTIN3 (nectin cell adhesion molecule 3)
- UBR7 (ubiquitin protein ligase E3 component n-recognin 7)
- PRM1 (protamine 1)
- IFT88 (intraflagellar transport 88)
- TCP1 (t-complex 1)
- SYNJ1 (synaptojanin 1)
- RIMBP3 (RIMS binding protein 3)
- TCFL5 (transcription factor like 5)
- NUP62 (nucleoporin 62)
- NECTIN2 (nectin cell adhesion molecule 2)
- ACTB (actin beta)
- KATNB1 (katanin regulatory subunit B1)
- KNCN (kinocilin)
- PPP1CC (protein phosphatase 1 catalytic subunit gamma)
- RNF19A (ring finger protein 19A, RBR E3 ubiquitin protein ligase)
- NME1 (NME/NM23 nucleoside diphosphate kinase 1)
- SPEF2 (sperm flagellar and cilia associated 2)
- CEP131 (centrosomal protein 131)
- UBB (ubiquitin B)
- MNS1 (meiosis specific nuclear structural 1)
- COX5A (cytochrome c oxidase subunit 5A)
- CALM1 (calmodulin 1)
- LRGUK (leucine rich repeats and guanylate kinase domain containing)
- SPAG6 (sperm associated antigen 6)
- CTTN (cortactin)
- CNTROB (centrobin, centriole duplication and spindle assembly protein)
- UBE2S (ubiquitin conjugating enzyme E2 S)
- CLGN (calmegin)
- SPAG4 (sperm associated antigen 4)
- MORN3 (MORN repeat containing 3)
- DPY19L3 (dpy-19 like C-mannosyltransferase 3)
- RAB27B (RAB27B, member RAS oncogene family)
- KIF17 (kinesin family member 17)
- KLC1 (kinesin light chain 1)
- UBE2K (ubiquitin conjugating enzyme E2 K)
- HOOK2 (hook microtubule tethering protein 2)
